L-threonine catabolic process
Dictyostelium discoideum, Gene Ontology annotations

The chemical reactions and pathways resulting in the breakdown of L-threonine.

Identifier: GO:0006567
Synonyms: threonine breakdown; threonine catabolism; threonine degradation
Parent terms: is a L-threonine metabolic process; is a amino acid catabolic process; is a proteinogenic amino acid catabolic process
Aspect: biological process
Evidence codes: IBA biological aspect of ancestor

Genes annotated directly (2):
- DDB_G0277245 (serine/threonine dehydratase): involved in, IBA
- sds (L-serine ammonia-lyase): involved in, IBA
